C21-steroid hormone metabolic process
Canis lupus familiaris, Gene Ontology annotations

The chemical reactions and pathways involving C21-steroid hormones, steroid compounds containing 21 carbons which function as hormones.

Identifier: GO:0008207
Synonyms: C21-steroid hormone metabolism
Parent terms: is a steroid metabolic process; is a hormone metabolic process
Child terms with annotated genes: C21-steroid hormone biosynthetic process (7); aldosterone metabolic process (2); progesterone metabolic process (9)
Aspect: biological process
Evidence codes: IBA biological aspect of ancestor; IEA electronic annotation

Genes annotated directly (3):
- CYP11A1 (cytochrome P450 family 11 subfamily A member 1): involved in, IEA
- HSD17B10 (hydroxysteroid 17-beta dehydrogenase 10): involved in, IEA
- HSD3B2 (hydroxy-delta-5-steroid dehydrogenase, 3 beta- and steroid delta-isomerase 2): involved in, IBA

Further genes annotated to more specific terms (16):
AKR1C3, CYP11B1, CYP17A1, CYP1A1, CYP1A2, CYP1B1, CYP21A2, CYP24A1, CYP27A1, CYP27B1, CYP27C1, CYP3A12, CYP46A1, DHRS9, EDNRB, TSPO
